Gene list: MP_SPONGIFORM_ENCEPHALOPATHY
Species: Mus musculus
Database: MSigDB 2026.2.Mm, Mammalian Phenotype Ontology
Description: a neurodegenerative state characterized by the appearance of large vacuolated areas in the brain cells, resembling a sponge
Exact source: MP:0002654

Members (18):
- Aspa (aspartoacylase)
- Atrn (attractin)
- Cd40lg (CD40 ligand)
- Coq9 (coenzyme Q9)
- Fig4 (FIG4 phosphoinositide 5-phosphatase)
- Gli3 (GLI-Kruppel family member GLI3)
- Hltf (helicase-like transcription factor)
- Mgrn1 (mahogunin, ring finger 1)
- Ndufs4 (NADH:ubiquinone oxidoreductase core subunit S4)
- Nfe2l2 (nuclear factor, erythroid derived 2, like 2)
- Ppargc1a (peroxisome proliferative activated receptor, gamma, coactivator 1 alpha)
- Prnp (prion protein)
- Ptgdr (prostaglandin D receptor)
- Sod2 (superoxide dismutase 2, mitochondrial)
- Sox10 (SRY (sex determining region Y)-box 10)
- Tmem106b (transmembrane protein 106B)
- Vac14 (Vac14 homolog (S. cerevisiae))
- Zfp597 (zinc finger protein 597)
